Organism: Homo sapiens
Source: DSigDB
Evidence: approved drug, PubChem bioassay activity

Targets (3):
- ACHE (acetylcholinesterase (Yt blood group)): IC50 3.2 uM; IC50 3.8 uM
- IDH1 (isocitrate dehydrogenase (NADP(+)) 1): Potency 8.1995 uM
- TDP1 (tyrosyl-DNA phosphodiesterase 1): Potency 6.5131 uM

Compound: Galantamine hydrobromide
